microRNA set: Ep300
Species: Rattus norvegicus
Database: miEAA, TransmiR Transcription factors precursor

microRNAs (57):
rno-let-7e rno-mir-103-1 rno-mir-103-2 rno-mir-106b rno-mir-107 rno-mir-1249 rno-mir-125a rno-mir-1306 rno-mir-146a rno-mir-147 rno-mir-148a rno-mir-149 rno-mir-185 rno-mir-186 rno-mir-191a rno-mir-191b rno-mir-1956 rno-mir-203a rno-mir-203b rno-mir-207 rno-mir-210 rno-mir-22 rno-mir-25 rno-mir-26b rno-mir-3064
rno-mir-3068 rno-mir-3084a-1 rno-mir-3084a-2 rno-mir-3084a-4 rno-mir-336 rno-mir-339 rno-mir-3541 rno-mir-3542-1 rno-mir-3542-2 rno-mir-3566 rno-mir-3568 rno-mir-3569 rno-mir-3573 rno-mir-3574 rno-mir-423 rno-mir-425 rno-mir-484 rno-mir-628 rno-mir-6316 rno-mir-6319-1 rno-mir-632 rno-mir-6326 rno-mir-6332 rno-mir-664-2 rno-mir-702
rno-mir-760 rno-mir-761 rno-mir-7a-1 rno-mir-872 rno-mir-874 rno-mir-93 rno-mir-99b
